Gene list: PL45 PANCREAS TenPx26
Species: Homo sapiens
Database: Enrichr library CCLE Proteomics 2020
Set type: proteins with high abundance in a cell line or tissue by mass spectrometry
Resource: https://portals.broadinstitute.org/ccle

Genes (570):
PKN2, PHF1, TBC1D31, PEX11G, PNPO, MPPE1, AP1S3, MID1IP1, HLA-E, HELZ2, DNAJC30, RBMS2, TXNRD3, PCDHGC4, COLEC10, IFI44, SLC71A2, PLSCR1, TIGD5, CD96, CRACR2B, SDC4, ACCS, MILR1, GATA4,
LRRC8B, EEF2KMT, EXOC6, ZBTB18, PTPRB, C19orf33, CCDC59, RAB29, DDR1, DHX32, DHRS11, YAP1, MACROD2, TSPAN15, ATG13, ZDHHC21, KRR1, IDI1, TAPBPL, KLHL12, TEP1, DYSF, NPHP3, ZNF770, STRIP2,
ZNF282, SOCS2, CLIP4, PXN, HSPA6, RNF141, CFAP58, GOLGA1, ASB8, CMTM4, MMP15, KLF3, HERC5, DUS4L, DPP8, AFAP1L2, XAF1, KLK8, PICALM, SLC44A2, PDGFD, RUSC2, MT1G, AP1AR, CBX6,
SPINT1, TRIM38, DUSP16, SLC75A1, TWF1, SLC10A7, LTBR, PIK3C2A, STAT2, SRC, PDE8B, TRIM5, SPINT2, CCNE2, NMT1, TCP11L2, IGLC2, ABTB2, APOL6, CTTN, RASA1, SIRT5, CA13, SKOR1, ADAT1,
SNX29P2, NTRK2, CADPS2, SOS2, ANGEL1, SKIC3, MICAL2, A1CF, MT1L, ZDHHC17, PSMB9, RNF213, SERPINB6, SENP2, RAB5B, FBP1, TNFAIP2, KRT72, DDX60, SRFBP1, ZNFX1, AXL, WIPF2, KLHL36, PARP14,
ARHGAP23, NR1D1, GFI1, EXOC1, GBP4, HIF1AN, GSS, DGCR6, CAVIN2, SLC1A6, PCLO, MX2, FBXO44, DAGLA, CRABP2, NPEPPS, GASK1B, SNCB, USP43, SCD, GCH1, NELFCD, UBE2W, TSG101, RBM47,
ANKRD13B, PRSS22, PEX12, KLHL26, CMPK2, TOB2, PLAU, ARMCX5, PIK3IP1, EEF1AKMT2, PARP12, MTHFSD, ADCK5, TMEM14C, TBK1, UST, ARAP2, VCPIP1, STK3, NR3C2, FER1L4, TK2, MX1, SMURF2, KLC3,
OVOL2, NAPRT, CFLAR, GTF2H4, FAAP24, CTNND1, HOOK2, YWHAZ, GSTT2, CFAP97, TMEM238, RPP25, AMPD3, FAM120A, ZNF302, VEPH1, F3, PWWP2B, PYCR3, BCL2L14, EPN3, SLC25A24, SLC2A5, HMGXB4, MAOA,
LCN2, HSH2D, PATJ, NT5C2, SH3YL1, HTT, LIPT1, CCDC9B, C1orf210, CGN, ESRP2, PARP9, UPK3BL1, ESRRB, ERG28, IFIT1, LIPA, CAPNS1, MAB21L4, FBXO21, HFE, FCHO2, XDH, DIAPH1, SIAH1,
ZNF652, RHBDL2, SLC35B3, TRMT5, IRF5, B3GNT3, CD19, SRD5A1, ESAM, DDX60L, JAK2, STAT1, DENND2B, GRAP2, DNAH12, BSPRY, DCUN1D4, COG6, SLC41A2, SLC25A42, SQLE, LAMP3, CDKN2B, OCLN, TLCD4,
MUC1, NDFIP1, CEP44, HERC3, MUC4, SUSD6, BCL9L, LRRC7, TGM2, SLC45A4, CASP10, RNPEPL1, PDK2, CYRIB, BFAR, KCNB1, ZBBX, THUMPD2, TBC1D30, MKNK2, HMGCS1, HERC4, FAM174A, ABCA10, RNF26,
MAN2C1, SPSB2, SETD6, AGAP1, ANXA3, CD72, COXFA4L3, ZCCHC14, NT5DC3, PUM2, NLRC5, SLFN5, WASL, TGM5, DHCR7, CA9, CLDN3, CRB3, SPHK1, KCNK1, ARHGAP8, CLDN12, ARHGEF17, TJP3, CD274,
CPPED1, RAD51D, SNX24, SVIP, ORMDL3, EIF2S2, CDKN1B, YTHDF3, WBP2, SH2D3A, TRIM6-TRIM34, SPATS2L, RHPN2, ABLIM3, KLK7, IFIT5, OASL, LIME1, BICDL1, TMEM129, CD27, TMUB2, RPP21, MRTFB, MUC20,
CMTM7, COL8A1, TSPAN4, RNF24, TRIM15, GRN, DCBLD2, COASY, IFIT3, NOXA1, DENND2D, VASH1, SLC12A7, GPR39, HDHD3, KARS1, LIPH, CNIH1, SACK1E, IGSF10, LASP1, HSPA1A, CAPN1, ZDHHC13, ANKRD40,
MCL1, DDIT4, SRD5A3, RHOD, B4GALT5, ADGRF1, TEC, OSBPL7, IFIH1, GJB3, MTERF3, KCTD14, LNX1, MAT1A, HEATR3, NGEF, CMTR2, BTBD8, UGT2B11, DLG5, MVD, RASIP1, ABCA5, DDX43, FGD6,
GULP1, HAPSTR1, UBE3B, RGPD2, CFAP20, KALRN, B2M, MAP4K5, TMEM245, OAS2, S100A3, PLEKHS1, SCCPDH, CGAS, IL1RN, ABCC8, CAV2, RRN3, PTGR2, MYO15B, S100A13, ANXA9, LVRN, CYREN, TMCO6,
RB1CC1, IFI6, TNFRSF21, PDS5A, HLA-F, ITGA3, PCGF6, VWA3B, ARHGAP29, PATL1, A2ML1, ASB7, TMCO4, KIAA0232, TPRA1, PCMTD1, SLC12A5, KATNBL1, FAM186A, PTOV1, RSAD2, STEAP4, TRIM47, PEX10, ARF6,
DCAF8, FZD2, IQGAP1, C5orf15, GCA, ENC1, IGF2BP3, SACK1A, XIAP, NEDD1, NEDD4, MAP3K2, SAMD12, SELENOI, ADAM22, TRIM62, BBS4, FZD1, RAB19, PDE5A, NOS3, STRN3, ZMIZ2, KIFBP, CST6,
CNKSR1, NSUN3, HEXIM1, ACSS2, PARP16, SLC25A36, SMPD3, SNCG, THUMPD1, ACSF2, CHAC1, UBR2, ZNF595, TBC1D22B, ABTB1, MBP, DTX2, REG4, C4orf33, RPL26L1, MEA1, PADI1, PLA2G2A, ADM, KIFC3,
MT-CO1, SERPINB1, SKIC2, IPO11, CD2AP, ZBED6, SAV1, INSIG2, NLK, TLCD1, TMEM185B, IPPK, ABT1, MSMO1, AIF1L, MTMR7, OSBPL9, REEP3, MACC1, ZBP1, ZNF568, MYRF, SAYSD1, HS3ST1, ANKS6,
COX14, FBXO5, EID2, TMEM106B, ATP1A2, CTNNA1, CHKA, NUBPL, STRADB, IFIT2, SULT1A1, RIGI, UBBP4, TPD52L1, WHAMM, PALS1, PLA2G6, TMEM87A, TRIM14, PFKFB2, SLC71A1, SBNO2, DTX3L, NMI, NUDCD1,
PDGFRL, IFITM2, OAS3, UNC13D, NFXL1, ASAP2, NUMB, KRT8, ERBIN, YIPF2, SDSL, PSAT1, DNHD1, SPTLC2, PTK2, DUSP3, RHOF, SIGIRR, MT2A, MB, HHEX, STAP2, GNPDA1, VGLL1, MB21D2,
IQSEC2, FAM117A, GSDMD, USP18, TPRN, SLIT2, CLMB, SGK3, IFI35, ARFGEF1, ACOT4, HACE1, RUFY2, QNG1, ECHDC2, DCTD, ZDHHC5, LIMCH1, MET, SPTLC1
